# Lewis blood group biosynthesis

Organism: Homo sapiens
Source: Harmonizome dataset Reactome Pathways 2024
Set type: pathway
Association: protein-pathway associations from curated pathways
Measurement: association by literature curation

Genes (18):
B3GALT1, B3GALT2, B3GALT4, B3GALT5, B4GALNT2, FUT2, FUT3, FUT4, FUT5, FUT6, FUT7, FUT9, POFUT3, POFUT4, ST3GAL3, ST3GAL4, ST3GAL6, ST6GALNAC6

Link: https://reactome.org/PathwayBrowser/#/R-HSA-9037629
